Organism: Mus musculus
Source: Enrichr library KOMP2 Mouse Phenotypes 2022
Set type: genes associated with a phenotype
Resource: https://www.mousephenotype.org/

Genes (83):
Jade2, Foxr1, Tenm4, Calcoco1, Katnal2, Pcdhb13, Myh8, Slc3a1, Nexmif, Myo6, Atl3, Pgbd1, Plekha5, Syce2, Larp1, Rabgap1, Alg6, Fbxw10, Psma8, Ubtf, Tanc1, Dym, Cckar, Tmem8b, Snd1,
Polr3a, Tmem74, Crx, Spns3, Arih1, Dync2i1, Cdk12, Ypel2, Ppfibp2, Bdp1, Rab39b, Rnf128, Entr1, Ggh, Alad, Edc3, Arrdc4, Dip2c, Dbndd2, Aass, Kctd3, C2cd3, Tceal3, Lmod3, Erlin1,
Prdm4, Hdgfl3, H2bc4, Phip, Rttn, Gbx1, Disp3, Adamtsl3, Hgsnat, Vps33a, Clcnkb, Rnd2, Ddb1, Brd9, Hsd17b4, Fbxo25, Btf3, Polr3d, Nhsl2, Ulk3, Gls2, Golt1b, Atp8b1, Ptp4a1, Polr1b,
Ptch2, Slc36a1, Top2a, Col6a3, Slc30a2, Trim13, Katnal1, Rad54l2

Set: Enlarged Urinary Bladder (MP:0011874)
